Organism: Mus musculus
Source: MSigDB 2026.2.Mm, GO biological process

Members (6):
Gm45837, Gnat1, Pde10a, Pde1a, Pde5a, Pde9a

Gene list: GOBP_CGMP_CATABOLIC_PROCESS
cGMP catabolic process
Exact source: GO:0046069
